Organism: Mus musculus
Source: miEAA, NPInter mature

microRNAs (4):
mmu-miR-129-2-3p mmu-miR-491-5p mmu-miR-668-3p mmu-miR-7003-5p

microRNA set: NONMMUG005776
